Pathway: Nicotine Action Pathway
Species: Rattus norvegicus
Database: SMPDB, Enrichment Map gene sets
Identifier: SMP0000431
Note: members projected from human orthologs

Genes (34):
Slc6a4, Cacna2d2, Ugt1a9, Atp1b3, Slc6a2, Adra1a, Grin1, Atp1a2, Scn10a, Atp1b1, Ugt1a5, Drd1, Cacnb1, Oprm1, Atp1a1, Kcnd2, Htr1a, Chrna4, Chrnb2, Atp1a3, Cacna1a, Slc6a3, Cyp2b2, Fmo3, Cyp2a3,
Fxyd2, Pomc, Grin2a, Atp1b2, Chrna3, Atp1a4, Scn1b, Pcsk2, Aox1
